20421987-TableS4
Homo sapiens, Harmonizome dataset GeneSigDB Published Gene Signatures

Study: PMID:20421987
Link: http://genesigdb.org/genesigdb/signaturedetail.jsp?signatureId=20421987-TableS4
Set type: PubMedID
Association: gene-PubMedID associations by PubMedID of publication reporting gene signature
Measurement: association by data aggregation

Genes (390):
ABCA13, ABCC1, ABCC3, ABCC5, ABCC6P2, ACSL5, ADAM28, ADCY1, ADGRG6, ADH7, ADM, AGR2, AGR3, AKT3, ALDH3A1, ALDH3B1, ALOX5AP, AMOTL2, ANXA8, AQP3, ARHGAP44, ARTN, ASXL3, ATP11A, ATP11B,
ATP1B3, AURKA, B3GALNT1, BARD1, BCL11A, BCL2L15, BHMT2, BICD2, BLMH, BMAL2, BUB1, BUB1B, C18orf54, C1orf116, C1orf210, CACNA1A, CALML3, CAPN8, CAPNS2, CAPRIN1, CARD6, CBFA2T2, CBLN2, CBR3, CBX2,
CCDC68, CCDC77, CD109, CD1A, CD55, CDCA3, CDH2, CDS1, CEBPG, CENPF, CENPV, CFAP251, CFB, CGN, CHD7, CHGB, CKAP2L, CLCA2, CLDN1, CLDN3, CLIC3, COBL, COL2A1, COL4A5, COL4A6,
COL7A1, CPD, CPM, CRACD, CRMP1, CST6, CSTA, CXCL17, CYB5R2, DACH1, DAPL1, DDAH1, DENND2C, DHCR24, DIPK2A, DLG1, DLL3, DLX5, DLX6, DMRT2, DNAH5, DNAJC15, DNALI1, DOCK5, DPY19L2P2,
DPYSL5, DRC8, DSC2, DSC3, DST, DTNA, EIF5A2, ELAVL1, ELAVL3, ELAVL4, ELOVL2, ENPP4, ENPP5, ERBB2, ERBB3, ESRRG, EVA1C, F2RL1, FAM110B, FAM13A, FANCL, FGA, FGB, FGFBP1, FJX1,
FMO5, FOLR1, FOXA1, FOXD1, FOXE1, FOXJ1, FRMD4B, FRMD5, FRMD6, FSD1, FZD5, GBP6, GCHFR, GDAP1, GEN1, GJB2, GJB5, GJB6, GKAP1, GLCCI1, GNAZ, GNG4, GOLM1, GOLT1A, GPNMB,
GPR87, GPRC5A, GRAMD2A, GRHL3, H2AC8, HES2, HOXC10, HOXC9, HPGD, HPN, HSD17B11, HSPD1, ICA1, ID4, IGF2BP2, IGFL1, IL20RB, INPP4B, INSM1, IRF6, ITGA3, ITGB8, JAG1, JUP, KCNE3,
KCNH2, KCNK5, KCNN4, KIF14, KIF1A, KIZ, KLF5, KLHL13, KRT13, KRT14, KRT15, KRT16, KRT18, KRT19, KRT6A, KRT6B, KRT7, LACTB2, LAMB3, LCN2, LGSN, LIFR, LIMA1, LIMCH1, LIN28B,
LMO7, LONRF3, LPCAT1, LRP6, LYLDT1, LYPD3, MACC1, MAL2, MALL, MAOA, MAST4, METTL8, MEX3A, MEX3B, MGLL, MIR205, MIR9-2, MLPH, MMP16, MPPED2, MR1, MRPS25, MSLN, MST1R, MTMR11,
MUC1, MYEF2, MYO5C, MYOF, NCAPD2, NDE1, NDN, NECTIN2, NECTIN4, NEK2, NETO2, NKX2-1, NOSTRIN, NPTX2, NRARP, NREP, NRTN, NRXN1, NTN4, NTRK2, NUF2, OCLN, ORC6, PAFAH1B3, PBLD,
PDE11A, PERP, PGAP4, PGF, PIGR, PIGX, PIMREG, PIR, PKP1, PLAAT3, PLAC8, PLLP, PLS1, PON2, PON3, PPARG, PPL, PPM1E, PPP1R14C, PPP1R14D, PRKX, PRL, PROX1, PRR15L, PSAT1,
PTER, PTGES, PTGFRN, PTPRZ1, RAB17, RAB25, RAB27B, RAB38, RAD51AP1, RBM20, RBPMS, RGS7, RHOU, RNF135, RNF217, RORC, RPS21, RUMY3, S100A10, S100A11, S100A14, S100A16, S100A2, S100A6, S100P,
S1PR5, SACK1C, SACK1D, SBNO1, SCN2A, SDC4, SDHAP3, SENP5, SERPINB1, SERPINB13, SERPINB2, SERPINB3, SFN, SFTA2, SGMS2, SGPP2, SH3GL2, SKP2, SLC16A1, SLC1A4, SLC26A9, SLC2A1, SLC41A2, SLC44A4, SLC4A4,
SLC60A1, SLC6A14, SLC6A8, SLFN5, SMAGP, SMPDL3B, SNAI2, SOX11, SOX15, SPDEF, SPRR1A, SPRR1B, SPRR2A, SPRR2B, SPRR3, ST18, STC2, STEAP4, STMN1, STON2, SUCLG2, SYNE4, SYTL1, TACSTD2, TAS2R14,
TBC1D32, TBL1XR1, TENM2, TET1, TFAP2A, TFPI2, TGM2, TJP3, TMC5, TMEFF1, TMEM108, TMEM125, TMEM40, TMPRSS11D, TNFSF13, TOP2A, TP53TG3B, TP63, TPRG1, TPX2, TRA2B, TRIM29, TTLL4, TUB, TWIST1,
UBE2C, UBE2QL1, ULBP2, UPP1, VASH2, VPS8, VSNL1, WDR72, WNK3, XKRX, YEATS2, ZNF667, ZNF750, ZNF804A, ZWINT
